Organism: Mus musculus
Source: miEAA, miRTarBase mature

microRNAs (1):
mmu-miR-124-3p

microRNA set: Smim4
